GO term: positive regulation of DNA biosynthetic process
Species: Macaca mulatta
Database: Gene Ontology annotations
Description: Any process that activates or increases the frequency, rate or extent of DNA biosynthetic process.
Identifier: GO:2000573
Synonyms: positive regulation of DNA anabolism; positive regulation of DNA biosynthesis; positive regulation of DNA formation; positive regulation of DNA synthesis
Parent terms: is a positive regulation of macromolecule biosynthetic process; is a positive regulation of DNA metabolic process; is a regulation of DNA biosynthetic process
Regulates: positively regulates DNA biosynthetic process
Child terms with annotated genes: positive regulation of telomere maintenance via telomerase (9); positive regulation of DNA-directed DNA polymerase activity (1)
Aspect: biological process
Evidence codes: IEA electronic annotation

Genes annotated directly: involved in, IEA (7):
HGF, NOX4, PDGFB, PDGFRB, PRKD2, SMOC2, ZNF346

Further genes annotated to more specific terms (10):
ATM, POT1, PARN, TNKS, CCT2, FBXO4, TNKS2, CCT7, DERPC, HNRNPA1
